ZNF468 (zinc finger protein 468)
Homo sapiens, ChEA3 tissue library, all tissues

Content: genes co-expressed with the factor in samples of this tissue

Co-expressed genes (300):
ZNF234, AMD1P2, OR1F12P, ZNF271P, GSTM3P1, SCAPER, RPS3AP14, RP5-1173I20.1, PGBD3, TUBAP4, NLRP14, RP11-1267H10.2, SETP8, CBX3P5, ZMYM2, RP11-379B18.1, RP1-106C24.1, HERC2P10, METTL6, SETP10, RP11-18B3.3, NECAP1P2, TPM3P9, FMO4, MAPK1IP1L,
RPL35AP26, RAD9B, DAB1, PCDHGB9P, ZNF350, VN1R81P, CSAG2, C3orf70, TCEANC, TAF13P2, GNAI3, KNCN, RP11-46H11.2, RBSN, RP11-347C18.4, RP11-258C19.4, RIOK2, DNTTIP2, MOB1A, ZNF124, CAPN6, COX6B1P4, SLC22A25, XRCC2, KLHL5,
RBMXL2, TCF23, NHSL1, FIRRM, ENDOV, PDE7B, ANKRD10, RBM28, ORC3, UBE4A, PHB1P19, VSIG10, DCAF13, ARMCX5, CRACR2A, RP1-76C18.1, GLYATL1P2, ZNF891, C1GALT1C1, CCDC32, CDC23, NOL8, CTD-2266L18.1, TRA2A, CDH7,
SLC25A5P4, AC063976.7, ZNF525, RP11-212F11.1, RP11-124L9.1, RANBP17, ZNF267, TIAM2, RBPJP6, ZNF814, FUT2BP, ICE2, C6orf62, HAT1, RP11-611O2.3, ZNF16, TRMT11, HMGB1P41, COPS4, LSM3P2, RP11-1365D11.1, SLC25A14, LDHAP4, CH17-140K24.8, RAD17,
RPL7P33, RP11-500M8.7, GPRASP3, NPM1P50, MSH2, SPRTN, ANAPC4, DDX18, ZNF682, MTND4P30, HELLS, SAR1A, GAPDHP66, LINS1, ZNF99, RPL3P10, MRPL50, RP11-454F8.2, NPAP1P3, ERCC6L2, SET, ABHD17C, CIAO2AP2, ZNF22, RPL7P36,
MIER3, INSL6, RP11-386I23.1, TUBB8P2, ASH2L, ASPA, CRX, RP11-62E14.2, XXBAC-B562F10.11, RP11-665C16.1, IZUMO2, DDX5, TMEM209, WBP2NL, POLN, DYNAP, FAM221A, AC000367.1, TMEM256P2, ZNF254, OPRM1, ZFX, BP-21201H5.1, OR11A1, FAS,
VIPAS39, RPL7P60, RP11-294O2.1, ZNF83, AC073551.1, MIPEPP3, USF3, PTCD3, PPP5D1P, PABPC1P11, COQ10B, HCAR1, NPHP3, C1orf146, DNAJC28, ZNF644, NIPAL1, AC109815.2, RP11-234B24.6, ARGFXP2, ZNF471, ZNF439, MORF4L1, RP1L1, CENPQ,
TRMO, RP5-1000K24.2, CCDC169, MMS22L, RP11-455G16.1, NCMAP, CFAP69, RP1-217P22.2, BLZF1, SEC14L6, KRT17P7, PTCHD1, ZNF674, SPACA7, BCL11A, FAM106A, CYB5R4, STARD9, NMI, ZNF544, BMS1P15, CCDC144CP, RFTN2, HRH4, RP11-280O24.3,
PTPN2P2, C2orf92, BAG4, LINC00674, KRT17P5, AGMO, ZNF28, SPDYE9, RPGRIP1L, FANCB, FAM204A, ZNF317, CICP12, PAN3, SNX6P1, ZNF137P, AK6, ZNF702P, ATP5PDP1, GUSBP5, OSBPL9P4, APOC1P1, PAFAH1B2, ZNF320, CSNK1A1,
CFAP97D1, OLA1P3, MORN3, CTDSPL2, NXNL2, EFCAB3, GOLGA8EP, PGGT1B, RP11-113D6.10, YWHAQP5, DLGAP2, LRRC63, RP11-51F16.9, AC156455.2, UBE2B, MTND5P1, ZNF667, SLC25A5P1, EIF2A, SLC4A1AP, AC022182.2, TM2D1, ZNF224, MTFMT, RP11-307A17.2,
RP11-85G20.1, ZDHHC15, CNR2, CCDC162P, RP11-521C10.1, MAGT1, MKRN9P, GAN, ZNF823, ZNF791, BCL10, ZNF543, OR4A14P, PSMC6, C2orf68, EXOSC2, RPEP4, RP11-974F13.1, TFB1M, AADAT, SF3B1, ZNF621, ZBTB8B, MITD1, TMEM213,
SLC30A2, FAM193A, PSMA6P4, HTRA4, GCDH, TMEM68, MIR1915HG, RP11-288E14.2, CATSPERB, SETD4, AMZ1, RPL23AP87, KRT8P8, ZNF486, LDHAL6CP, ZNF257, CNEP1R1, CRPPA, AL365202.1, PSMC1P1, CEP68, ZNF701, RP11-846F4.6, ARSH, DDHD1
